Curated Gene Ontology annotations of one organism
Evidence codes: ISS sequence or structural similarity

symbiont-mediated suppression of host cytoplasmic pattern recognition receptor signaling pathway via inhibition of MAVS activity (biological process, GO:0039545)
- PB1 (Protein PB1-F2): involved in, ISS

host cell cytoplasm (cellular component, GO:0030430)
- PA (Protein PA-X): located in, ISS

host cell nucleus (cellular component, GO:0042025)
- PA: located in, ISS

Organism: Influenza A virus (A/Hickox/1940(H1N1))
